Gene list: prostate gland epithelium
Species: Homo sapiens
Database: Harmonizome dataset TISSUES Curated Tissue Protein Expression Evidence Scores
Description: Normal prostatic epithelium is composed of basal and luminal cells. (BRENDA Tissue and Enzyme Source Ontology, BTO_0002397)
Set type: tissue
Association: protein-tissue associations by integrating evidence from manual literature curation
Measurement: association by literature curation

Genes (451):
KGD4, PHF19, RNF144B, RAB37, SCAF11, CCNG1, SLC10A7, SMN2, ZNF814, KANSL1L, TMEM71, TGFBR1, NPPA, PPP1R3F, RNASEK, ZNF207, UGT2B17, FGF8, ATP5MK, IL17RE, ILDR1, PIGB, NOG, RARRES2, TGFB3,
CWF19L2, CARHSP1, TAF5, RPL41, ADGRG1, GLT8D2, SIKE1, SH2D4A, CAP2, POTED, PDGFC, PFDN4, F3, ASXL1, ARHGEF12, TFAP2A, TSC22D3, TMEM156, HPSE2, ZNF18, KLK7, ZNF776, ATG4A, PIN4, LCP1,
RBM28, AR, PEF1, SRSF7, RNASE1, IFIT1, MAP7D3, LIG3, FAM24B, PHC2, IRX4, RBPMS2, PUS10, RPL31, TRPS1, TGM4, PNRC2, SNRNP70, RPS26, ZNF510, ESR2, CMTM6, SLC2A4RG, RET, A2M,
RLN1, RPS11, PRLR, TECR, LIG4, RBM44, EIF5A, DNAJC25-GNG10, ADCK5, ANTXR1, GPX2, IFNGR1, GLIPR2, EBPL, GAPT, MGST1, ETAA1, RPS28, DDI2, KLC4, FKBP15, MICAL2, ZNF577, GOLPH3, SIRT1,
KLK3, CUL2, BCL9L, SUMF1, PPIB, TMEM168, CST6, ACP3, UBE2E2, ST14, CPNE4, TRPC4AP, ZNF879, SLC25A45, PTGDS, BLVRA, ZWILCH, TYW1B, CLDN5, SUPT20H, DHX15, NAA38, CBFA2T2, PPT1, CHD1L,
BCAP29, GIMAP2, HAS3, IL11, SDF4, PRSS1, MRRF, SHARPIN, P2RX2, SEL1L3, SRPX, HSPBAP1, ZBTB46, SLCO2A1, SLIRP, SPC25, GNAQ, MYL2, PLPP1, ACTG2, RAB27B, PRSS8, CTRB2, RBM25, DRG1,
S100Z, MBD1, PRELID2, TLR5, CNOT7, KLK2, ZNHIT3, SMAD3, FSCN3, VWA1, CTRB1, ATP2C2, CCDC6, VIP, KLK11, KCNN4, GPR157, TOB1, ATRIP, HGD, ZBTB8A, MRPS18A, INPP4B, NKX3-1, HEXIM2,
TRPM4, PFKP, SAXO6, SLC45A3, TMEM11, SUB1, PRAC1, HSD17B2, ADAMTSL1, SERBP1, COX20, CSTF3, MON2, CS, WDR83OS, ERLIN2, KAT7, ARHGEF10, TLL1, VCPKMT, GRK5, SPMIP8, TYW1, LUM, UBE2G1,
MFSD1, CHMP4A, IKBIP, UBE3B, WNT7B, PAXIP1, ACTA1, CELA2A, MT1H, NUDT16L1, STEAP2, C18orf32, IWS1, P2RY12, SLC25A27, CTSF, FOLH1, C5orf46, HNMT, HECTD3, DDX52, PAFAH2, TCAP, SMCO3, ATP6AP2,
PSMA1, PRNP, ERGIC2, TMEM68, MSMP, RPL21, PTPRG, ABCB5, EDNRB, ZNF626, ZNF580, SLC44A4, MED31, ORAI1, ADRA1A, GRINA, QTGAL, LNX1, GABPB1, GRB7, ZMYND19, RASSF6, PCDHB13, PLEKHM3, ZBTB10,
SPDEF, SULF1, MARVELD3, RASL12, LZTS2, SCAMP1, SMIM14, ADRB2, NDUFA3, DNAJC25, CGAS, ZNF300, NSUN3, CENPP, ZNF746, TP63, TWF1, SUSD2, ARG2, ZNF385B, UTP15, RSRC1, MTBP, MTREX, RPLP2,
RNF14, AIF1, SLA2, S100A4, RANBP9, KRT80, NEDD4L, TAPBP, THAP12, SLC26A2, VPS37A, PTN, LGALS8, SCARB1, TMPRSS2, VTCN1, PIK3C2G, TRMT112, HOXB13, LTF, GABBR1, OTUD7B, DGKE, TES, ITPRID2,
EPHX2, SLC4A4, PDE5A, GBP3, PHETA1, VCL, SP8, COMMD4, TNFRSF6B, PDE9A, VPS35, VIPR1, GCNT2, TGOLN2, ODF2L, GTF2B, SARNP, AP3M1, AKR1C2, ARMC10, CTSZ, PFDN2, ABHD17A, RDH11, AGBL1,
FCER1A, C11orf52, TMEM254, LRFN4, SLC25A3, AKR1C3, PLA2G2A, SACK1H, PDE11A, RUSF1, IL13RA2, RABIF, TRMT10C, PUS7L, PPP1CB, PPM1M, SRP14, TSPAN31, MUC6, ZNF552, AKT1S1, WASHC3, PIP, TMEM182, MED20,
DAZAP1, RPL17, SMN1, SHISA3, COA7, DPP4, STOX1, GRIPAP1, CTNNA1, SFXN1, PAK1IP1, MSMB, GPS1, DMPK, SUMF2, DUOXA1, FHOD1, ORMDL2, ADRA1D, ZNF567, TMEM126A, SERPINB5, SPHK2, CKS1B, BSPRY,
CMPK2, LCP2, ZGLP1, HINT1, LEPROT, FAM162A, RCAN3, SEMG1, ANO4, RLN2, ENPP3, PCM1, VDR, ELOVL7, ANKRD23, PSMC1, ITGA4, TRA2A, BMX, SCAPER, DCBLD2, HSD17B6, NTF4, NBL1, NR2C2,
RPS17, SLC16A10, WFDC1, ACT, ZNF385A, SLC2A5, DPY19L3, TOMM6, SLC39A2, CXCL10, COX17, CYP4F22, CELA3A, OR51E2, AURKAIP1, PDK2, RPL35, CCDC40, AIG1, AZGP1, TRPM8, HPGD, ALG5, OR51E1, EPS8L2,
ARHGEF26, SOX12, BMPR1B, ZFPM2, DNAAF19, NT5C3A, CTSL, HS3ST1, G3BP1, UTP6, PNMA1, ALDH3B1, VANGL1, TLR2, ALS2CL, COX7A2L, ARHGAP27, MANEAL, ANKMY2, TNFRSF10D, CALML4, OTULIN, SSR3, RANGRF, MLLT10,
ABHD17AP1
